Gene set: PMC4029627-1471-2407-13-586.nxml--Up-regulated Genes N 30
Species: Homo sapiens
Database: Enrichr library Rummagene signatures
Study: PMC4029627
Set type: gene sets mined from supplementary tables of open-access papers
Resource: https://rummagene.com/

Labelled up (38):
- PSG8 (pregnancy specific beta-1-glycoprotein 8)
- PSG7 (pregnancy specific beta-1-glycoprotein 7)
- CEACAM6 (CEA cell adhesion molecule 6)
- COL1A1 (collagen type I alpha 1 chain)
- KLK6 (kallikrein related peptidase 6)
- PSG1 (pregnancy specific beta-1-glycoprotein 1)
- FNDC1 (fibronectin type III domain containing 1)
- PSG4 (pregnancy specific beta-1-glycoprotein 4)
- MMP11 (matrix metallopeptidase 11)
- TFF3 (trefoil factor 3)
- MMP7 (matrix metallopeptidase 7)
- PSG3 (pregnancy specific beta-1-glycoprotein 3)
- COL6A3 (collagen type VI alpha 3 chain)
- SFRP4 (secreted frizzled related protein 4)
- THY1 (Thy-1 cell surface antigen)
- SPP1 (secreted phosphoprotein 1)
- CLDN7 (claudin 7)
- CEACAM5 (CEA cell adhesion molecule 5)
- TMEM158 (transmembrane protein 158)
- CLDN2 (claudin 2)
- KRT17 (keratin 17)
- THBS2 (thrombospondin 2)
- KRT6A (keratin 6A)
- KRT6B (keratin 6B)
- CEACAM1 (CEA cell adhesion molecule 1)
- PSG6 (pregnancy specific beta-1-glycoprotein 6)
- SERPINB5 (serpin family B member 5)
- FAP (fibroblast activation protein alpha)
- SERPINA3 (serpin family A member 3)
- MMP10 (matrix metallopeptidase 10)
- COL1A2 (collagen type I alpha 2 chain)
- KRT6C (keratin 6C)
- BGN (biglycan)
- OLFM4 (olfactomedin 4)
- SULF1 (sulfatase 1)
- CLDN1 (claudin 1)
- CEACAM7 (CEA cell adhesion molecule 7)
- PSG9 (pregnancy specific beta-1-glycoprotein 9)
